Organism: Homo sapiens
Source: DisGeNET, curated associations
Class: Neoplastic Process

Associated genes (125):
- FLT3 (fms related receptor tyrosine kinase 3): score 0.52; CTD, ORPHANET; 14 papers
- NPM1 (nucleophosmin 1): score 0.51; CTD, ORPHANET; 6 papers
- KIT (KIT proto-oncogene, receptor tyrosine kinase): score 0.50; CTD, ORPHANET; 2 papers
- RUNX1T1 (RUNX1 partner transcriptional co-repressor 1): score 0.40; CTD; 2 papers
- RUNX1 (RUNX family transcription factor 1): score 0.39; CTD; 3 papers
- CD33 (CD33 molecule): score 0.32; CTD; 1 papers
- KMT2A (lysine methyltransferase 2A): score 0.32; CTD; 2 papers
- FAS (Fas cell surface death receptor): score 0.31; CTD; 1 papers
- AQP9 (aquaporin 9): score 0.31; CTD; 1 papers
- BCL2 (BCL2 apoptosis regulator): score 0.31; CTD; 1 papers
- IDH2 (isocitrate dehydrogenase (NADP(+)) 2): score 0.31; CTD; 2 papers
- KRAS (KRas proto-oncogene, GTPase): score 0.31; CTD; 0 papers
- ADCY7 (adenylate cyclase 7): score 0.30; CTD; 1 papers
- ANXA2 (annexin A2): score 0.30; CTD; 1 papers
- ANXA4 (annexin A4): score 0.30; CTD; 1 papers
- ANXA5 (annexin A5): score 0.30; CTD; 1 papers
- ANXA6 (annexin A6): score 0.30; CTD; 1 papers
- ATP1B1 (ATPase Na+/K+ transporting subunit beta 1): score 0.30; CTD; 1 papers
- CAPG (capping actin protein, gelsolin like): score 0.30; CTD; 1 papers
- CAPN2 (calpain 2): score 0.30; CTD; 1 papers
- CASP7 (caspase 7): score 0.30; CTD; 1 papers
- RUNX3 (RUNX family transcription factor 3): score 0.30; CTD; 1 papers
- CBFB (core-binding factor subunit beta): score 0.30; CTD; 2 papers
- CCND2 (cyclin D2): score 0.30; CTD; 1 papers
- CD9 (CD9 molecule): score 0.30; CTD; 1 papers
- CD44 (CD44 molecule (IN blood group)): score 0.30; CTD; 1 papers
- CDK6 (cyclin dependent kinase 6): score 0.30; CTD; 1 papers
- CEBPA (CCAAT enhancer binding protein alpha): score 0.30; CTD; 3 papers
- CEBPD (CCAAT enhancer binding protein delta): score 0.30; CTD; 1 papers
- CNR2 (cannabinoid receptor 2): score 0.30; CTD; 1 papers
- CSF1R (colony stimulating factor 1 receptor): score 0.30; CTD; 1 papers
- CSF2 (colony stimulating factor 2): score 0.30; CTD; 1 papers
- CSF3 (colony stimulating factor 3): score 0.30; CTD; 1 papers
- CST3 (cystatin C): score 0.30; CTD; 1 papers
- CTNNA1 (catenin alpha 1): score 0.30; CTD; 1 papers
- CTSH (cathepsin H): score 0.30; CTD; 1 papers
- CTSZ (cathepsin Z): score 0.30; CTD; 1 papers
- DAPK1 (death associated protein kinase 1): score 0.30; CTD; 1 papers
- DHX15 (DEAH-box helicase 15): score 0.30; CTD; 2 papers
- DNMT3A (DNA methyltransferase 3 alpha): score 0.30; CTD; 0 papers
- LPAR1 (lysophosphatidic acid receptor 1): score 0.30; CTD; 1 papers
- EIF4EBP1 (eukaryotic translation initiation factor 4E binding protein 1): score 0.30; CTD; 1 papers
- ENO2 (enolase 2): score 0.30; CTD; 1 papers
- EPHX1 (epoxide hydrolase 1): score 0.30; CTD; 1 papers
- ERG (ETS transcription factor ERG): score 0.30; CTD; 1 papers
- ETV6 (ETS variant transcription factor 6): score 0.30; CTD; 0 papers
- MECOM (MDS1 and EVI1 complex locus): score 0.30; CTD; 1 papers
- FHL2 (four and a half LIM domains 2): score 0.30; CTD; 1 papers
- FOXO1 (forkhead box O1): score 0.30; CTD; 1 papers
- GATA2 (GATA binding protein 2): score 0.30; CTD; 2 papers
- GFI1 (growth factor independent 1 transcriptional repressor): score 0.30; CTD; 1 papers
- GTF2I (general transcription factor IIi): score 0.30; CTD; 1 papers
- H1-0 (H1.0 linker histone): score 0.30; CTD; 1 papers
- H1-2 (H1.2 linker histone, cluster member): score 0.30; CTD; 1 papers
- HGF (hepatocyte growth factor): score 0.30; CTD; 1 papers
- HOXA9 (homeobox A9): score 0.30; CTD; 1 papers
- HSPB1 (heat shock protein family B (small) member 1): score 0.30; CTD; 1 papers
- ID2 (inhibitor of DNA binding 2): score 0.30; CTD; 1 papers
- IDH1 (isocitrate dehydrogenase (NADP(+)) 1): score 0.30; CTD; 2 papers
- JAK2 (Janus kinase 2): score 0.30; CTD; 1 papers
- LPP (LIM domain containing preferred translocation partner in lipoma): score 0.30; CTD; 0 papers
- LYL1 (LYL1 basic helix-loop-helix family member): score 0.30; CTD; 1 papers
- MET (MET proto-oncogene, receptor tyrosine kinase): score 0.30; CTD; 1 papers
- MLF1 (myeloid leukemia factor 1): score 0.30; CTD; 0 papers
- MN1 (MN1 proto-oncogene, transcriptional regulator): score 0.30; CTD; 1 papers
- MX1 (MX dynamin like GTPase 1): score 0.30; CTD; 1 papers
- MYC (MYC proto-oncogene, bHLH transcription factor): score 0.30; CTD; 1 papers
- MYH11 (myosin heavy chain 11): score 0.30; CTD; 2 papers
- NF1 (neurofibromin 1): score 0.30; CTD; 2 papers
- NRAS (NRAS proto-oncogene, GTPase): score 0.30; CTD; 1 papers
- NTRK3 (neurotrophic receptor tyrosine kinase 3): score 0.30; CTD; 1 papers
- NUP98 (nucleoporin 98 and 96 precursor): score 0.30; CTD; 1 papers
- PDE4B (phosphodiesterase 4B): score 0.30; CTD; 1 papers
- POU4F1 (POU class 4 homeobox 1): score 0.30; CTD; 1 papers
- PTPN11 (protein tyrosine phosphatase non-receptor type 11): score 0.30; CTD; 1 papers
- PVR (PVR cell adhesion molecule): score 0.30; CTD; 1 papers
- NECTIN2 (nectin cell adhesion molecule 2): score 0.30; CTD; 1 papers
- RGS2 (regulator of G protein signaling 2): score 0.30; CTD; 1 papers
- S100A8 (S100 calcium binding protein A8): score 0.30; CTD; 1 papers
- S100A10 (S100 calcium binding protein A10): score 0.30; CTD; 1 papers
- SGK1 (serum/glucocorticoid regulated kinase 1): score 0.30; CTD; 1 papers
- SH3GL1 (SH3 domain containing GRB2 like 1, endophilin A2): score 0.30; CTD; 0 papers
- SPARC (secreted protein acidic and cysteine rich): score 0.30; CTD; 1 papers
- SPI1 (Spi-1 proto-oncogene): score 0.30; CTD; 1 papers
- STAT3 (signal transducer and activator of transcription 3): score 0.30; CTD; 1 papers
- SVIL (supervillin): score 0.30; CTD; 1 papers
- TCEA2 (transcription elongation factor A2): score 0.30; CTD; 1 papers
- TERT (telomerase reverse transcriptase): score 0.30; CTD; 0 papers
- TRH (thyrotropin releasing hormone): score 0.30; CTD; 1 papers
- TRIO (trio Rho guanine nucleotide exchange factor): score 0.30; CTD; 1 papers
- TSC2 (TSC complex subunit 2): score 0.30; CTD; 1 papers
- TUBB2A (tubulin beta 2A class IIa): score 0.30; CTD; 1 papers
- WT1 (WT1 transcription factor): score 0.30; CTD; 2 papers
- PXDN (peroxidasin): score 0.30; CTD; 1 papers
- NUP214 (nucleoporin 214): score 0.30; CTD; 0 papers
- MLLT10 (MLLT10 histone lysine methyltransferase DOT1L cofactor): score 0.30; CTD; 0 papers
- PICALM (phosphatidylinositol binding clathrin assembly protein): score 0.30; CTD; 0 papers
- ASMTL (acetylserotonin O-methyltransferase like): score 0.30; CTD; 1 papers
- TNFSF10 (TNF superfamily member 10): score 0.30; CTD; 1 papers
- INPP4B (inositol polyphosphate-4-phosphatase type II B): score 0.30; CTD; 1 papers
- DLEU2 (deleted in lymphocytic leukemia 2): score 0.30; CTD; 1 papers
- SYNGR1 (synaptogyrin 1): score 0.30; CTD; 1 papers
- RASGRP1 (RAS guanyl releasing protein 1): score 0.30; CTD; 1 papers
- IFI30 (IFI30 lysosomal thiol reductase): score 0.30; CTD; 1 papers
- GAS2L1 (growth arrest specific 2 like 1): score 0.30; CTD; 1 papers
- SEPTIN9 (septin 9): score 0.30; CTD; 1 papers
- EHMT2 (euchromatic histone lysine methyltransferase 2): score 0.30; CTD; 1 papers
- PIM2 (Pim-2 proto-oncogene, serine/threonine kinase): score 0.30; CTD; 1 papers
- PSIP1 (PC4 and SRSF1 interacting protein 1): score 0.30; CTD; 1 papers
- VSIG4 (V-set and immunoglobulin domain containing 4): score 0.30; CTD; 1 papers
- CHIC2 (cysteine rich hydrophobic domain 2): score 0.30; CTD; 0 papers
- EHD3 (EH domain containing 3): score 0.30; CTD; 1 papers
- ZBTB7A (zinc finger and BTB domain containing 7A): score 0.30; CTD; 1 papers
- CHMP5 (charged multivesicular body protein 5): score 0.30; CTD; 1 papers
- FXYD6 (FXYD domain containing ion transport regulator 6): score 0.30; CTD; 1 papers
- ASXL2 (ASXL transcriptional regulator 2): score 0.30; CTD; 1 papers
- ENAH (ENAH actin regulator): score 0.30; CTD; 1 papers
- KMT2C (lysine methyltransferase 2C): score 0.30; CTD; 1 papers
- BACH2 (BACH transcriptional regulator 2): score 0.30; CTD; 1 papers
- NSD1 (nuclear receptor binding SET domain protein 1): score 0.30; CTD; 0 papers
- BAALC (BAALC binder of MAP3K1 and KLF4): score 0.30; CTD; 1 papers
- VOPP1 (VOPP1 WW domain binding protein): score 0.30; CTD; 1 papers
- SPRY4 (sprouty RTK signaling antagonist 4): score 0.30; CTD; 1 papers
- AGRN (agrin): score 0.30; CTD; 1 papers
- MALAT1 (metastasis associated lung adenocarcinoma transcript 1): score 0.30; CTD; 1 papers

Disease: Acute Myeloid Leukemia (AML-M2)
UMLS: C1879321
